GO term: erythrocyte maturation
Species: Macaca mulatta
Database: Gene Ontology annotations
Description: A developmental process, independent of morphogenetic (shape) change, that is required for an erythrocyte to attain its fully functional state.
Identifier: GO:0043249
Synonyms: RBC maturation; red blood cell maturation
Parent terms: is a cell maturation; part of erythrocyte development
Child terms with annotated genes: enucleate erythrocyte maturation (2)
Aspect: biological process
Evidence codes: IEA electronic annotation

Genes annotated directly: involved in, IEA (5):
- G6PD (glucose-6-phosphate dehydrogenase)
- ZBTB7A (zinc finger and BTB domain containing 7A)
- NEMP1 (nuclear envelope integral membrane protein 1)
- BAP1 (BRCA1 associated deubiquitinase 1)
- HEATR3 (HEAT repeat containing 3)

Further genes annotated to more specific terms (1):
- PLEK2 (pleckstrin 2)
